Organism: Homo sapiens
Source: miEAA, NPInter mature

microRNAs (3):
hsa-miR-214-5p hsa-miR-365a-3p hsa-miR-365b-3p

microRNA set: NONHSAG018041
